GO term: Wnt-protein binding
Species: Macaca mulatta
Database: Gene Ontology annotations
Description: Binding to a Wnt-protein, a secreted growth factor involved in signaling.
Identifier: GO:0017147
Parent terms: is a protein binding
Aspect: molecular function
Evidence codes: IBA biological aspect of ancestor; IEA electronic annotation

Genes annotated directly (1):
- WLS (Wnt ligand secretion mediator): enables, IEA; IBA

Genes annotated directly: enables, IBA; IEA (16):
APCDD1, FRZB, FZD10, FZD3, FZD4, FZD5, FZD6, FZD7, FZD9, PTPRO, ROR1, ROR2, SFRP1, SFRP2, SFRP4, TRABD2B

Genes annotated directly: enables, IBA (5):
- FZD2 (frizzled class receptor 2)
- FZD8 (frizzled class receptor 8)
- MUSK (muscle associated receptor tyrosine kinase)
- PORCN (porcupine O-acyltransferase)
- SFRP5 (secreted frizzled related protein 5)

Genes annotated directly: enables, IEA (7):
- RECK (reversion inducing cysteine rich protein with kazal motifs)
- APCDD1L (APC down-regulated 1 like)
- LRP6 (LDL receptor related protein 6)
- TRABD2A (TraB domain containing 2A)
- LRP5 (LDL receptor related protein 5)
- CTHRC1 (collagen triple helix repeat containing 1)
- CRIPTO (cripto, EGF-CFC family member)
